Organism: Drosophila melanogaster
Source: Gene Ontology annotations
Aspect: cellular component
Evidence codes: IBA biological aspect of ancestor; IDA direct assay; IEA electronic annotation; IPI physical interaction; ISS sequence or structural similarity

Genes annotated directly (18):
- CG40228 (uncharacterized protein): part of, IBA
- CG6244 (uncharacterized protein): part of, IBA
- CycT (Cyclin T): part of, IDA PMID:22195968
- dre4 (dre4): part of, IEA
- Eaf (ELL-associated factor): part of, IDA PMID:22195968; IPI PMID:22195968; IBA
- EloA (Elongin A): part of, ISS
- Elp4 (Elongator complex protein 4): part of, ISS
- Ice1 (Interacts with the C terminus of ELL 1): part of, IDA PMID:22195968; IPI PMID:22195968
- Ice2 (Interacts with the C terminus of ELL 2): part of, IDA PMID:22195968; IPI PMID:22195968; IEA
- lilli (lilliputian): part of, IDA PMID:22195968
- Nelf-E: part of, IPI with TH1 PMID:12782658
- Sbf (SET domain binding factor): part of, IPI with trx PMID:17174895
- spt4 (spt4): part of, IDA PMID:15056674
- Spt5 (Spt5): part of, IPI with Spt6 PMID:12934007
- Spt6 (Spt6): part of, IPI with Spt5 PMID:12934007; IBA
- Su(Tpl) (Suppressor of Triplolethal): part of, IDA PMID:22195968; IPI PMID:22195968; IEA; IBA
- TH1 (TH1): part of, IPI with Nelf-E PMID:12782658
- trx (trithorax): part of, IPI with Sbf PMID:17174895

Further genes annotated to more specific terms (23):
- atms (antimeros)
- Atu (Another transcription unit)
- Cdk12 (Cyclin-dependent kinase 12)
- Cdk9 (Cyclin-dependent kinase 9)
- CG10887 (uncharacterized protein)
- CG12674 (uncharacterized protein)
- CG3909 (uncharacterized protein)
- CG6220 (uncharacterized protein)
- CG8229 (uncharacterized protein)
- CG9899 (uncharacterized protein)
- Ctr9 (Ctr9)
- CycK (Cyclin K)
- ear (ENL/AF9-related)
- EloB (Elongin B)
- EloC (Elongin C)
- gus (gustavus)
- hyx (hyrax)
- Nelf-A
- NELF-B (NELF-B)
- Rtf1 (Rtf1)
- Ssrp (Structure specific recognition protein)
- tplus3a (testis-specific Plus3 domain a)
- tplus3b (testis-specific Plus3 domain b)

GO term: transcription elongation factor complex
Any protein complex that interacts with RNA polymerase II to increase (positive transcription elongation factor) or reduce (negative transcription elongation factor) the rate of transcription elongation.
Identifier: GO:0008023
Parent terms: is a nuclear protein-containing complex; part of nucleoplasm
Child terms with annotated genes: cyclin/CDK positive transcription elongation factor complex (4); Cdc73/Paf1 complex (12); NELF complex (4); DSIF complex (2); super elongation complex (9); FACT complex (2); elongin complex (4)
